# PD231271

Organism: Homo sapiens
Source: Probes & Drugs

Targets (4):
- POLB (DNA polymerase beta): biochemical pActivity 4.8
- GAA (alpha glucosidase): biochemical pActivity 4.45
- MAPT (microtubule associated protein tau): biochemical pActivity 4.65
- SMN1 (survival of motor neuron 1, telomeric): biochemical pActivity 4.85
